Organism: Mus musculus
Source: miEAA, miRTarBase mature

microRNAs (2):
- mmu-miR-15a-5p
- mmu-miR-7b-5p

microRNA set: Atxn7l3
